microRNA set: NONHSAG046885
Species: Homo sapiens
Database: miEAA, NPInter mature

microRNAs (4):
hsa-miR-223-3p hsa-miR-1306-3p hsa-miR-6893-3p hsa-miR-22-3p
